NR3C2 (nuclear receptor subfamily 3 group C member 2)
Homo sapiens, ChEA3 tissue library, endocrine glands

Content: genes co-expressed with the factor in samples of this tissue

Co-expressed genes (299):
SYNE2, VPS13D, MAGI1, ARAP2, ARID1B, BCL2, NEBL, SETX, RALGAPA2, BLTP1, UTRN, USP54, DOCK1, AC124312.1, PATJ, RP11-73M18.11, TRMT9B, RP11-528A10.2, CHD6, HECTD4, CFLAR, DMXL1, ARHGAP31, LRP2, CCNL2P1,
MYO5C, SPTLC3, MYO9A, HINT2P1, WDR72, SETBP1, ATP8A1, ELMO1, CPLANE1, LRIG1, PFKFB2, PLA2R1, CRYBG3, RYR2, PCM1, FAT4, ZNF804B, DNAH7, ALMS1, EPB41L5, SLC20A2, SASH1, LRP1B, SNED1, KIAA1671,
PLEKHH1, CDON, ZFYVE9, HERC1, GRHL2, SPG11, SCUBE3, CLN5, RANBP2, RAPH1, AKAP13, RPS26P21, AP000857.2, HIPK3, GOLGB1, RP11-220I1.4, FBXO15, DNAH6, MTR, GUSBP9, WWOX, KMT2C, HECTD1, TEX47, FER,
GARIN6, SLC4A4, PARP8, RP11-124L9.2, SLA, PRTG, LRP8, IRS4, RP11-655B23.1, AFF1, SACK1B, RP11-320P11.1, RNF144B, LTBP2, RP11-98J23.1, RPL17P17, HTR1DP1, LRIG3, SORT1, MON2, IRS1, PTPN13, AHCYL2, POLI, ITPR1,
ARHGEF5, ADGRA3, ERVW-1, FGFR2, MTND1P21, RP11-403I13.10, APBB2, RP11-1J11.1, NCOR1, SH3BGRL2, NFIA, SSR1P1, TRIM2, EPHA3, SORL1, ZNF859P, YBX1P3, ZNF471, AC006994.1, USP34, IGSF9B, CAPN7, KIAA0825, BIRC6, RP11-677M14.6,
DOCK5, CYP51A1P3, CTAGE4, TMTC2, KRT19P2, NMNAT1P1, FRAS1, RAPGEF2, CCSER1, OCA2, CTNND1, GLUL, RP11-115P21.1, TFCP2L1, CTD-2553L13.7, B4GALNT2, ZBTB20, THADA, RP11-95J11.1, STXBP5L, MDN1, GLIS3, MYCBP2, TIGD1, CUBN,
RP11-1007J8.1, VPS13C, COL4A3, RP11-812D23.1, RFTN1, TENM4, ABLIM1, AC117947.1, OCLN, AFDN, PWWP3B, RP11-848G14.5, DOP1A, BMPR1A, GTF2I, RP11-106E7.1, RP11-482L11.1, PBX1, CCDC85A, PRDM11, SZT2, TSHR, RREB1, NOPCHAP1, ATXN1,
ACADL, WDR7, PRSS48, RP11-317B17.4, FBXO25, ARHGEF34P, ATP13A4, STK33, LCLAT1, BBS9, KDM4C, SPECC1L, PTPRM, SPEN, LIPG, PKHD1L1, SHPRH, PARM1, RP11-476C8.2, RABGAP1, DDX10P1, DDX17, AC003989.4, RPL12P20, RP11-73E6.2,
STARD13, SLC1A1, CABIN1, ACOT11, TRRAP, ARHGEF12, N4BP2, ADAM32, BMP8B, AMELX, MACF1, STOX2, RABGAP1L, DPY19L2, MED13L, MATN2, IPCEF1, ZNF148, CDK13, SCAF11, SLC26A7, NTRK2, JADE1, PTPN21, LRBA,
PTPRJ, LIFR, UBE2CP1, CHCHD4P5, RP11-731D1.1, SMAD4, KDM4B, ADD3, GAPDHP39, RP3-388M5.8, EFCAB6, SMAD2, AC003989.3, AP000769.1, USP17L2, ITSN2, CYBRD1, HOMER1, NPNT, ITGA9, RP11-289A15.1, RP11-384A12.1, RP11-629O1.3, NSD1, CTAGE8,
CREBBP, ADGRL2, GAPDHP49, CDKL2, SETD2, SMAD9, RP11-12J10.3, GTF2IRD2B, ERCC6, RALGAPA1, CARINH, OXCT2, PHKBP2, FCRL5, UNC5C, SACK1F, IYD, FHDC1, SMAD6, HLA-DPB2, KLF13, ULK4, TRIB1, ELOA3P, DOCK3,
FOCAD, PPP6R3, ENPP1, GLG1, GFPT1, TRAK1, TG, PRKX, CLIP4, OR2A13P, PAX8, LRGUK, CEP128, SBF1, PRKCQ, RP1-131F15.2, HERC2, SNTB2, COL4A4, ZFP62, GCNT1P1, KANK1, RPL17P3, MYO5B
